Organism: Nakaseomyces glabratus CBS 138
Source: Gene Ontology annotations
Aspect: biological process
Evidence codes: IEA electronic annotation

Genes annotated directly (3):
- BAT2 (branched-chain-amino-acid transaminase BAT2): acts upstream of or within, IEA
- LEU2 (3-isopropylmalate dehydrogenase): acts upstream of or within, IEA
- CAGL0B03993g: acts upstream of or within, IEA

GO term: L-leucine biosynthetic process
The chemical reactions and pathways resulting in the formation of L-leucine, 2-amino-4-methylpentanoic acid.
Identifier: GO:0009098
Synonyms: L-leucine anabolism; L-leucine biosynthesis; L-leucine formation; L-leucine synthesis
Parent terms: is a L-leucine metabolic process; is a pyruvate family amino acid biosynthetic process; is a branched-chain amino acid biosynthetic process
